Compound: PD182871
Species: Homo sapiens
Database: Probes & Drugs

Targets (11):
- GRIA1 (glutamate ionotropic receptor AMPA type subunit 1): biochemical pActivity 4.28
- GRIA2 (glutamate ionotropic receptor AMPA type subunit 2): biochemical pActivity 4.28
- GRIA3 (glutamate ionotropic receptor AMPA type subunit 3): biochemical pActivity 4.28
- GRIA4 (glutamate ionotropic receptor AMPA type subunit 4): biochemical pActivity 4.28
- GRIN1 (glutamate ionotropic receptor NMDA type subunit 1): biochemical pActivity 5.75
- GRIN2A (glutamate ionotropic receptor NMDA type subunit 2A): biochemical pActivity 5.75
- GRIN2B (glutamate ionotropic receptor NMDA type subunit 2B): biochemical pActivity 5.75
- GRIN2C (glutamate ionotropic receptor NMDA type subunit 2C): biochemical pActivity 5.75
- GRIN2D (glutamate ionotropic receptor NMDA type subunit 2D): biochemical pActivity 5.75
- GRIN3A (glutamate ionotropic receptor NMDA type subunit 3A): biochemical pActivity 5.75
- GRIN3B (glutamate ionotropic receptor NMDA type subunit 3B): biochemical pActivity 5.75
